Phenotype: Atrial fibrillation
Species: Homo sapiens
Database: Human Phenotype Ontology gene annotations
Description: An atrial arrhythmia characterized by disorganized atrial activity without discrete P waves on the surface EKG, but instead by an undulating baseline or more sharply circumscribed atrial deflections of varying amplitude an frequency ranging from 350 to 600 per minute.
Identifier: HP:0005110
Synonyms: Quivering upper heart chambers resulting in irregular heartbeat
Parent terms: is a Atrial arrhythmia
Child terms with annotated genes: Permanent atrial fibrillation (10); Paroxysmal atrial fibrillation (24)

Genes with this phenotype in their diseases (77):
- ABCC9 (ATP binding cassette subfamily C member 9): Hereditary atrial fibrillation (ORPHA:334, frequent)
- ACTC1 (actin alpha cardiac muscle 1): Atrial septal defect, ostium secundum type (ORPHA:99103, occasional)
- ACTN2 (actinin alpha 2): dilated cardiomyopathy 1AA (OMIM:612158, occasional)
- ANK2 (ankyrin 2): cardiac arrhythmia, ankyrin-B-related (OMIM:600919)
- APRT (adenine phosphoribosyltransferase): Adenine phosphoribosyltransferase deficiency (ORPHA:976, occasional)
- CACNA1C (calcium voltage-gated channel subunit alpha1 C): Brugada syndrome 3 (OMIM:611875)
- CACNA2D1 (calcium voltage-gated channel auxiliary subunit alpha2delta 1): Congenital short QT syndrome (ORPHA:51083, frequent)
- CACNB2 (calcium voltage-gated channel auxiliary subunit beta 2): Brugada syndrome 4 (OMIM:611876)
- CAVIN1 (caveolae associated protein 1): congenital generalized lipodystrophy type 4 (OMIM:613327, 1/5)
- CITED2 (Cbp/p300 interacting transactivator with ED-rich tail 2): Atrial septal defect, ostium secundum type (ORPHA:99103, occasional); Atrial septal defect, sinus venosus type (ORPHA:99105, occasional)
- CORIN (corin, serine peptidase): atrial hypertrophic cardiomyopathy 30 (OMIM:620734, 1/2)
- DBH (dopamine beta-hydroxylase): orthostatic hypotension 1 (OMIM:223360, 1/6)
- DMPK (DM1 protein kinase): myotonic dystrophy type 1 (OMIM:160900, 1/11)
- DTNA (dystrobrevin alpha): left ventricular noncompaction 1 (OMIM:604169)
- EMD (emerin): dilated cardiomyopathy 3C (OMIM:301163, 3/3)
- FHOD3 (formin homology 2 domain containing 3): cardiomyopathy, familial hypertrophic, 28 (OMIM:619402, 6/55)
- FLNC (filamin C): Familial isolated restrictive cardiomyopathy (ORPHA:75249, occasional); hypertrophic cardiomyopathy 26 (OMIM:617047, 4/8)
- GATA4 (GATA binding protein 4): Atrial septal defect, ostium secundum type (ORPHA:99103, occasional); Hereditary atrial fibrillation (ORPHA:334, frequent)
- GATA5 (GATA binding protein 5): Hereditary atrial fibrillation (ORPHA:334, frequent); congenital heart defects, multiple types, 5 (OMIM:617912)
- GATA6 (GATA binding protein 6): Atrial septal defect, ostium secundum type (ORPHA:99103, occasional); Hereditary atrial fibrillation (ORPHA:334, frequent)
- GATAD1 (GATA zinc finger domain containing 1): dilated cardiomyopathy 2B (OMIM:614672, 1/2)
- GJA5 (gap junction protein alpha 5): Hereditary atrial fibrillation (ORPHA:334, frequent); atrial fibrillation, familial, 11 (OMIM:614049, 21/21)
- HCN4 (hyperpolarization activated cyclic nucleotide gated potassium channel 4): sick sinus syndrome 2, autosomal dominant (OMIM:163800)
- KCNA5 (potassium voltage-gated channel subfamily A member 5): Hereditary atrial fibrillation (ORPHA:334, frequent)
- KCNE1 (potassium voltage-gated channel subfamily E regulatory subunit 1): Hereditary atrial fibrillation (ORPHA:334, frequent)
- KCNE2 (potassium voltage-gated channel subfamily E regulatory subunit 2): Hereditary atrial fibrillation (ORPHA:334, frequent); familial atrial fibrillation 4 (OMIM:611493, 9/9)
- KCNH2 (potassium voltage-gated channel subfamily H member 2): Congenital short QT syndrome (ORPHA:51083, frequent)
- KCNJ2 (potassium inwardly rectifying channel subfamily J member 2): Hereditary atrial fibrillation (ORPHA:334, frequent); Congenital short QT syndrome (ORPHA:51083, frequent)
- KCNJ3 (potassium inwardly rectifying channel subfamily J member 3): Hereditary atrial fibrillation (ORPHA:334, frequent)
- KCNJ5 (potassium inwardly rectifying channel subfamily J member 5): Hereditary atrial fibrillation (ORPHA:334, frequent)
- KCNQ1 (potassium voltage-gated channel subfamily Q member 1): short QT syndrome type 2 (OMIM:609621); atrial fibrillation, familial, 3 (OMIM:607554); Hereditary atrial fibrillation (ORPHA:334, frequent); 1 more
- KIF20A (kinesin family member 20A): Familial isolated restrictive cardiomyopathy (ORPHA:75249, occasional)
- LMNA (lamin A/C): Familial dilated cardiomyopathy with conduction defect due to LMNA mutation (ORPHA:300751, frequent); familial partial lipodystrophy, Dunnigan type (OMIM:151660, 1/6); dilated cardiomyopathy 1A (OMIM:115200, 19/40)
- MFAP5 (microfibril associated protein 5): aortic aneurysm, familial thoracic 9 (OMIM:616166, 2/8)
- MT-CYB (mitochondrially encoded cytochrome b): Histiocytoid cardiomyopathy (ORPHA:137675, very rare)
- MYH6 (myosin heavy chain 6): Atrial septal defect, ostium secundum type (ORPHA:99103, occasional)
- MYH7 (myosin heavy chain 7): Ebstein malformation of the tricuspid valve (ORPHA:1880, frequent)
- MYL4 (myosin light chain 4): Hereditary atrial fibrillation (ORPHA:334, frequent)
- MYOZ2 (myozenin 2): hypertrophic cardiomyopathy 16 (OMIM:613838, 1/8)
- MYPN (myopalladin): Familial isolated restrictive cardiomyopathy (ORPHA:75249, occasional); dilated cardiomyopathy 1KK (OMIM:615248, 1/11)
- NEXN (nexilin F-actin binding protein): hypertrophic cardiomyopathy 20 (OMIM:613876, 1/6)
- NKX2-5 (NK2 homeobox 5): Atrial septal defect, ostium secundum type (ORPHA:99103, occasional); atrial septal defect 7 (OMIM:108900); Hereditary atrial fibrillation (ORPHA:334, frequent)
- NKX2-6 (NK2 homeobox 6): Hereditary atrial fibrillation (ORPHA:334, frequent)
- NPPA (natriuretic peptide A): atrial fibrillation, familial, 6 (OMIM:612201, 11/11); Hereditary atrial fibrillation (ORPHA:334, frequent)
- NUP155 (nucleoporin 155): Hereditary atrial fibrillation (ORPHA:334, frequent); atrial fibrillation, familial, 15 (OMIM:615770, 5/5)
- PITX2 (paired like homeodomain 2): Hereditary atrial fibrillation (ORPHA:334, frequent)
- PLN (phospholamban): hypertrophic cardiomyopathy 18 (OMIM:613874)
- POLG (DNA polymerase gamma, catalytic subunit): Autosomal dominant progressive external ophthalmoplegia (ORPHA:254892, occasional)
- POLG2 (DNA polymerase gamma 2, accessory subunit): Autosomal dominant progressive external ophthalmoplegia (ORPHA:254892, occasional)
- POPDC2 (popeye domain cAMP effector 2): Cardiac Conduction Disease with or without Dilated Cardiomyopathy 2 (OMIM:621367, 2/5)
- PRKAG2 (protein kinase AMP-activated non-catalytic subunit gamma 2): hypertrophic cardiomyopathy 6 (OMIM:600858, 1/5)
- PSEN2 (presenilin 2): dilated cardiomyopathy 1V (OMIM:613697, 1/18)
- RRM2B (ribonucleotide reductase regulatory TP53 inducible subunit M2B): Autosomal dominant progressive external ophthalmoplegia (ORPHA:254892, occasional)
- SCN1B (sodium voltage-gated channel beta subunit 1): Hereditary atrial fibrillation (ORPHA:334, frequent)
- SCN2B (sodium voltage-gated channel beta subunit 2): Hereditary atrial fibrillation (ORPHA:334, frequent)
- SCN3B (sodium voltage-gated channel beta subunit 3): Hereditary atrial fibrillation (ORPHA:334, frequent)
- SCN4B (sodium voltage-gated channel beta subunit 4): Hereditary atrial fibrillation (ORPHA:334, frequent); long QT syndrome 10 (OMIM:611819, occasional)
- SCN5A (sodium voltage-gated channel alpha subunit 5): Brugada syndrome 1 (OMIM:601144, 21/49); Hereditary atrial fibrillation (ORPHA:334, frequent); dilated cardiomyopathy 1E (OMIM:601154, 10/21)
- SGO1 (shugoshin 1): chronic atrial and intestinal dysrhythmia (OMIM:616201, 1/17)
- SLC25A4 (solute carrier family 25 member 4): Autosomal dominant progressive external ophthalmoplegia (ORPHA:254892, occasional)
- SLC4A3 (solute carrier family 4 member 3): Congenital short QT syndrome (ORPHA:51083, frequent)
- SMAD3 (SMAD family member 3): Aneurysm-osteoarthritis syndrome (ORPHA:284984, occasional); aneurysm-osteoarthritis syndrome (OMIM:613795, 16/66)
- SOX17 (SRY-box transcription factor 17): primary pulmonary hypertension 7 (OMIM:621248, 1/1)
- TAB2 (TGF-beta activated kinase 1 (MAP3K7) binding protein 2): congenital heart defects, multiple types, 2 (OMIM:614980, 1/2)
- TBX20 (T-box transcription factor 20): Atrial septal defect, ostium secundum type (ORPHA:99103, occasional)
- TLL1 (tolloid like 1): Atrial septal defect, ostium secundum type (ORPHA:99103, occasional); atrial septal defect 6 (OMIM:613087, occasional); Atrial septal defect, ostium primum type (ORPHA:99106, occasional)
- TMEM43 (transmembrane protein 43): Emery-Dreifuss muscular dystrophy 7, autosomal dominant (OMIM:614302, 1/2)
- TNNC1 (troponin C1, slow skeletal and cardiac type): hypertrophic cardiomyopathy 13 (OMIM:613243, 1/5)
- TNNI3 (troponin I3, cardiac type): hypertrophic cardiomyopathy 7 (OMIM:613690, occasional); Familial isolated restrictive cardiomyopathy (ORPHA:75249, occasional)
- TNNI3K (TNNI3 interacting kinase): cardiac conduction disease with or without dilated cardiomyopathy 1 (OMIM:616117)
- TNNT2 (troponin T2, cardiac type): hypertrophic cardiomyopathy 2 (OMIM:115195, 1/6); Familial isolated restrictive cardiomyopathy (ORPHA:75249, occasional)
- TPM1 (tropomyosin 1): dilated cardiomyopathy 1Y (OMIM:611878, 1/5)
- TRIM63 (tripartite motif containing 63): hypertrophic cardiomyopathy 31 (OMIM:621270, 3/20)
- TTN (titin): Hereditary atrial fibrillation (ORPHA:334, frequent); dilated cardiomyopathy 1G (OMIM:604145)
- TWNK (twinkle mtDNA helicase): Autosomal dominant progressive external ophthalmoplegia (ORPHA:254892, occasional)
- XK (X-linked Kx blood group antigen, Kell and VPS13A binding protein): XK-related neurodegenerative disease (OMIM:300842, 5/22)
- ZFHX3 (zinc finger homeobox 3): Familial Atrial Fibrillation 8 (OMIM:613055)

Genes in whose patients this phenotype was looked for and not seen (2):
- TNNT2 : dilated cardiomyopathy 1D (OMIM:601494, 0/4)
- JPH2 (junctophilin 2): hypertrophic cardiomyopathy 17 (OMIM:613873, 0/3)

Further genes annotated to more specific terms (7):
- CASQ2 (calsequestrin 2)
- CSRP3 (cysteine and glycine rich protein 3)
- GNB2 (G protein subunit beta 2)
- LRP12 (LDL receptor related protein 12)
- RYR2 (ryanodine receptor 2)
- TBX5 (T-box transcription factor 5)
- TRDN (triadin)
